Organism: Homo sapiens
Source: ChEA3 tissue library, circulatory
Content: genes co-expressed with the factor in samples of this tissue

Co-expressed genes (300):
KISS1R, CDRT15P10, H2AB3, INSM2, WFDC2, VSTM1, CITED4, GJB3, IRX2-DT, CATSPERZ, C11orf86, C1QL4, IGFL1, AC007325.4, RTN4R, CRYBG2, KREMEN2, OR2B6, KCTD14, C1QL1, SERPINA6, PROC, PDZD4, KRT8, MATN4,
TMEM52, CNFN, PDZK1IP1, RAP1GAP, FBXO2, LRRN4, SYNGR4, S100A2, RASGEF1C, AP1M2, TINAG, ITPKA, KRT32, DLL3, MNX1, CFAP90, GALNT14, MAD2L2, FAM43B, LBX1, MISP, LSR, TERT, PRSS22, BP-2171C21.4,
NOTUM, BRSK2, LY6K, GAD1, CAMSAP3, NBEAP3, MT1XP1, CCNO, MANEAL, KRTDAP, MAPK8IP2, AC007326.12, CLPSL2, OTP, CD70, HOXD11, F12, ZNF593, LARGE2, FAM25A, NCOR1P1, PKP3, FAM241B, NEUROG2, PKMYT1,
HSD17B10, GALR2, RHEBL1, DMKN, NSUN5, BEGAIN, CITED1, SFN, RPL23AP94, CSPG5, CFAP73, KRT16, KIRREL2, STRA13, ADORA1, RARRES2P6, DUSP9, UGT2B7, CDT1, ABCC6P2, MT1JP, OTX1, PQBP1, KIAA0319, ARHGEF16,
RAB19, GLTPD2, PRAC2, SPINT2, TRAIP, ZBED10P, CFAP144, C19orf33, RP13-726E6.2, NUDT1, HSD11B2, KRT18, HAPLN2, PHF21B, HES6, RPL39P31, DMRTB1, RP11-149F8.4, LRTM2, TUBB8, F8A1, TP73, MT2A, PRKCZ, HUS1B,
RIMS3, KPNA7, ASPNAT, HMSD, AC009963.4, RP11-374M1.7, FBXL16, KRT18P45, SYP, H2AB2, FAHD2B, GPR3, CORT, RHOV, PRTN3, PRR5-ARHGAP8, ZIC2, PLEKHG4B, CIB2, UBE2S, OR2W6P, MT1E, EGR4, KCNK7, ZBED2,
TGM4, BCL2L12, HSPBP1, TRIML1, NRG2, ADGRB1, ACTR5, NCAPH2, LAGE3, PRSS29P, RPL39P25, TOMM40, SHISA8, RBFA, ELFN1, AP000721.4, CAPSL, GRB7, HOXC13, TIMM17B, KHDC1L, AC009133.22, LRRC26, RP11-485B17.10, FAM81A,
EBI3, TRIM7, APOBEC3B, KRTAP2-4, TMEM191B, MYBL2, FAM209A, KIF2C, BAIAP2L1, OVOL2, PAFAH1B3, RP11-178H8.3, ADRM1, CA10, CYC1, UBE2C, RRP1, LRRC61, TMEM151A, RP11-149F8.3, MTG2, TUBB7P, EEF1A2, SUV39H1, PAX2,
DDX27, ADM5, DAP3P1, PLP2, STK32C, E2F1, DHDH, AUNIP, COL26A1, CTNNBL1, SMIM45, MAP7, PADI1, ENO1, S100A6, GPRIN1, SPATA33, AC004556.1, RRP9, USP43, SYNGR3, ECI1, UCN2, RIPK4, RP11-109N23.6,
SPDEF, ACOT1, CDC42BPG, SAC3D1, CHMP1A, NETO1, ACD, ROPN1L, TK1, TNNT1, HKDC1, DNAAF3, DBNDD2, PDF, NMU, RPS6KA1, ASIP, ATAD3A, HENMT1, SLC29A2, ADISSP, DLX1, DISP3, CTD-2124B8.2, PEMT,
TTC23L, BOP1, SMKR1, MCIDAS, TIGD3, GJB7, HNF1B, NELFCD, LHX1, METTL1, SLC48A1, SEPTIN14P12, CTSV, CLDN9, MBLAC1, FGFBP1, GSS, LY6D, TMEM160, AVP, ERI3, VN1R46P, AURKAIP1, GPRC5D, SMIM24,
SLCO4A1, DRC10, C19orf48P, CTAGE8, KCNN4, KAAG1, TTC9B, RFC2, CAMKV, PYCR3, FA2H, H2AX, EIF6, PDRG1, ALKBH2, SNRPB, CHRM4, EVPL, RP4-800M22.1, RECQL4, PPFIA3, WRAP53, ACOT4, IL22RA1, EXOSC5

Transcription factor: KLF14 (KLF transcription factor 14)
